Organism: Homo sapiens
Source: Human Protein Atlas (part 3 of 3)

Genes, continued:
- TMPRSS4: (cell type enhanced, 549.4 nCPM)
- MSRB1: (cell type enhanced, 254.6 nCPM)
- HK2: (cell type enhanced, 285.6 nCPM)
- ZNF212: (cell type enhanced, 110.7 nCPM)
- FERMT1: (cell type enhanced, 248.4 nCPM)
- ANGPTL1: (cell type enhanced, 190.0 nCPM)
- ZNF101: (cell type enhanced, 67.5 nCPM)
- TRIM29: (cell type enhanced, 1446.3 nCPM)
- SC5D: (cell type enhanced, 167.5 nCPM)
- INO80C: (cell type enhanced, 20.1 nCPM)
- RNF167: (cell type enhanced, 213.6 nCPM)
- JPT1: (cell type enhanced, 1438.3 nCPM)
- TSPAN17 (tetraspanin 17): (cell type enhanced, 44.1 nCPM)
- STARD5: (cell type enhanced, 44.3 nCPM)
- MAL: (cell type enriched, 40845.9 nCPM)
- SCNN1G: (cell type enhanced, 184.0 nCPM)
- TPT1: (cell type enhanced, 28843.4 nCPM)
- BCKDK: (cell type enhanced, 115.3 nCPM)
- NRTN: (cell type enhanced, 136.8 nCPM)
- DUSP3: (cell type enhanced, 200.2 nCPM)
- DNAJB2: (cell type enhanced, 157.5 nCPM)
- RIOK3: (cell type enhanced, 1542.4 nCPM)
- VAMP3 (vesicle associated membrane protein 3): (cell type enhanced, 297.7 nCPM)
- CDA: (cell type enhanced, 1689.0 nCPM)
- EHD3: (cell type enhanced, 331.5 nCPM)
- S100A12: (cell type enhanced, 1614.6 nCPM)
- GCNT3: (cell type enhanced, 146.9 nCPM)
- LNX1: (cell type enhanced, 652.3 nCPM)
- KLF8: (cell type enhanced, 123.9 nCPM)
- TMEM11: (cell type enhanced, 160.7 nCPM)
- BBLN: (cell type enhanced, 947.6 nCPM)
- KLF3: (cell type enhanced, 977.0 nCPM)
- PLK3: (cell type enhanced, 391.7 nCPM)
- SCART1: (cell type enhanced, 36.6 nCPM)
- TIMM17B: (cell type enhanced, 149.0 nCPM)
- LEPROT: (cell type enhanced, 12.1 nCPM)
- IKZF2: (cell type enhanced, 563.2 nCPM)
- SLC44A2: (cell type enhanced, 214.5 nCPM)
- SLC5A10: (cell type enhanced, 30.8 nCPM)
- SLC50A1: (cell type enhanced, 115.7 nCPM)
- IL12A: (cell type enriched, 65.3 nCPM)
- GJB4: (group enriched, 31.6 nCPM)
- EPHB3: (cell type enhanced, 136.7 nCPM)
- GPR87: (cell type enhanced, 295.7 nCPM)
- NMU (neuromedin U): (group enriched, 410.5 nCPM)
- GTF3C1: (cell type enhanced, 238.5 nCPM)
- UFC1: (cell type enhanced, 774.5 nCPM)
- B3GNT8: (cell type enriched, 659.0 nCPM)
- KLC3: (cell type enhanced, 75.7 nCPM)
- SLC35C1: (cell type enriched, 293.6 nCPM)
- HPGD: (cell type enhanced, 2508.6 nCPM)
- ABHD12: (cell type enhanced, 496.0 nCPM)
- ELF3: (cell type enhanced, 4004.9 nCPM)
- FNDC4 (fibronectin type III domain containing 4): (group enriched, 416.9 nCPM)
- DEAF1: (cell type enhanced, 342.2 nCPM)
- RALB: (cell type enhanced, 374.6 nCPM)
- MED8: (cell type enhanced, 233.2 nCPM)
- SRA1: (cell type enhanced, 277.2 nCPM)
- DHRS3: (cell type enhanced, 594.8 nCPM)
- C1orf116: (cell type enhanced, 748.6 nCPM)
- CAP1: (cell type enhanced, 697.3 nCPM)
- DENND10: (cell type enhanced, 181.0 nCPM)
- WNK1: (cell type enhanced, 826.4 nCPM)
- CMPK1: (cell type enhanced, 830.7 nCPM)
- SCAMP2: (cell type enhanced, 394.7 nCPM)
- HSBP1L1: (cell type enriched, 742.5 nCPM)
- FBXL16: (cell type enhanced, 27.8 nCPM)
- TOX4: (cell type enhanced, 241.9 nCPM)
- ACOX3: (cell type enhanced, 154.4 nCPM)
- USP6NL: (cell type enhanced, 868.9 nCPM)
- CST3: (cell type enhanced, 5195.9 nCPM)
- C7orf57: (cell type enhanced, 30.2 nCPM)
- CAPN14: (cell type enriched, 2577.3 nCPM)
- SNX3: (cell type enhanced, 1674.5 nCPM)
- CLIC3: (cell type enhanced, 8954.1 nCPM)
- BRK1: (cell type enhanced, 1839.9 nCPM)
- SEC61G: (cell type enhanced, 1338.5 nCPM)
- CLTA: (cell type enhanced, 1200.9 nCPM)
- CTNNA1: (cell type enhanced, 1095.4 nCPM)
- ENSG00000284969: (cell type enhanced, 9.7 nCPM)
- GNG12: (cell type enhanced, 641.3 nCPM)
- MAP2K2: (cell type enhanced, 392.2 nCPM)
- RGS14: (cell type enhanced, 113.1 nCPM)
- RHBG: (cell type enhanced, 72.1 nCPM)
- HACL2: (cell type enhanced, 114.3 nCPM)
- ZNF92: (cell type enhanced, 92.8 nCPM)
- SMIM12: (cell type enhanced, 146.2 nCPM)
- ARPC3: (cell type enhanced, 692.8 nCPM)
- ZNF750: (cell type enhanced, 412.3 nCPM)
- TMEM171: (cell type enhanced, 74.6 nCPM)
- SAMD8: (cell type enhanced, 244.7 nCPM)
- RBM47: (cell type enhanced, 2084.0 nCPM)
- TUBB4B: (cell type enhanced, 2023.6 nCPM)
- PRRG2: (cell type enhanced, 84.8 nCPM)
- ATOX1: (cell type enhanced, 617.2 nCPM)
- DAD1: (cell type enhanced, 971.7 nCPM)
- HSPA9: (cell type enhanced, 620.9 nCPM)
- TIMM8B: (cell type enhanced, 704.2 nCPM)
- TNFAIP1: (cell type enhanced, 99.8 nCPM)
- BAIAP2: (cell type enhanced, 653.9 nCPM)
- TMSB10: (cell type enhanced, 13890.7 nCPM)
- LIN7B (lin-7 cell polarity scaffold B): (cell type enhanced, 103.1 nCPM)
- OAS1: (cell type enhanced, 839.6 nCPM)
- FGFR3: (cell type enhanced, 112.4 nCPM)
- EPB41L3: (cell type enhanced, 440.7 nCPM)
- UNC5B: (cell type enhanced, 73.1 nCPM)
- SUB1: (cell type enhanced, 1080.8 nCPM)
- ZNF823: (cell type enhanced, 125.3 nCPM)
- AKR1B10: (cell type enhanced, 141.7 nCPM)
- RPS6KB2: (cell type enhanced, 358.4 nCPM)
- GALNT5: (cell type enhanced, 92.6 nCPM)
- ALAS1: (cell type enhanced, 140.4 nCPM)
- HUS1: (cell type enhanced, 67.7 nCPM)
- SLC27A4: (cell type enhanced, 207.1 nCPM)
- DMRTA1: (cell type enhanced, 23.3 nCPM)
- SMCO2 (single-pass membrane protein with coiled-coil domains 2): (cell type enhanced, 21.4 nCPM)
- BSPRY: (cell type enhanced, 260.1 nCPM)
- BORCS6: (cell type enhanced, 42.7 nCPM)
- KGD4: (cell type enhanced, 285.9 nCPM)
- ELK3: (cell type enhanced, 300.8 nCPM)
- NBEAL2: (cell type enhanced, 141.8 nCPM)
- UBXN1: (cell type enhanced, 497.1 nCPM)
- CMAS: (cell type enhanced, 887.0 nCPM)
- STAMBP: (cell type enhanced, 228.8 nCPM)
- ZNF426: (cell type enriched, 413.6 nCPM)
- FRMD8: (cell type enhanced, 151.6 nCPM)
- WFDC12: (group enriched, 27.5 nCPM)
- HR: (cell type enhanced, 50.4 nCPM)
- H2BC4: (cell type enhanced, 306.3 nCPM)
- ODF4: (cell type enhanced, 13.6 nCPM)
- TTC9: (cell type enriched, 862.7 nCPM)
- PRELID3B: (cell type enhanced, 617.5 nCPM)
- ACOT8: (cell type enhanced, 99.9 nCPM)
- KLK5: (cell type enhanced, 72.4 nCPM)
- ING2: (cell type enhanced, 145.8 nCPM)
- KCNK7: (cell type enhanced, 30.4 nCPM)
- SLC37A2: (cell type enhanced, 70.7 nCPM)
- CCDC120: (cell type enhanced, 114.9 nCPM)
- DESI1: (cell type enhanced, 584.8 nCPM)
- C15orf62: (cell type enriched, 283.3 nCPM)
- FAM114A1: (cell type enhanced, 264.5 nCPM)
- SOWAHC: (cell type enhanced, 386.1 nCPM)
- PPA1: (cell type enhanced, 1223.0 nCPM)
- ETF1: (cell type enhanced, 432.9 nCPM)
- MNMIP1: (cell type enhanced, 33.4 nCPM)
- CHCHD2: (cell type enhanced, 1808.4 nCPM)
- ABLIM1: (cell type enhanced, 2696.5 nCPM)
- MRPL49: (cell type enhanced, 118.9 nCPM)
- PORCN: (cell type enhanced, 99.7 nCPM)
- HBEGF (heparin binding EGF like growth factor): (cell type enhanced, 537.5 nCPM)
- TRAF7: (cell type enhanced, 105.1 nCPM)
- DUSP11: (cell type enhanced, 217.9 nCPM)
- WDR26: (cell type enhanced, 880.7 nCPM)
- ZNF524: (cell type enhanced, 141.4 nCPM)
- TENT5B: (cell type enhanced, 380.1 nCPM)
- RAB18: (cell type enhanced, 656.7 nCPM)
- CFAP20DC: (cell type enhanced, 523.8 nCPM)
- ASPG: (cell type enriched, 1153.4 nCPM)
- SMDT1: (cell type enhanced, 426.8 nCPM)
- CLPP: (cell type enhanced, 214.8 nCPM)
- P4HB: (cell type enhanced, 2747.6 nCPM)
- GGCT: (cell type enhanced, 348.6 nCPM)
- RSPH3: (cell type enhanced, 187.5 nCPM)
- PPP1CA: (cell type enhanced, 821.4 nCPM)
- CD2BP2: (cell type enhanced, 124.1 nCPM)
- ZMAT2: (cell type enhanced, 370.9 nCPM)
- MAP1LC3A: (cell type enhanced, 294.9 nCPM)
- MYL12A: (cell type enhanced, 5197.4 nCPM)
- MRFAP1L1: (cell type enhanced, 90.3 nCPM)
- PRPSAP1: (cell type enhanced, 251.0 nCPM)
- CLDN4: (cell type enhanced, 5918.8 nCPM)
- RPL12: (cell type enhanced, 8327.6 nCPM)
- PACSIN3 (protein kinase C and casein kinase substrate in neurons 3): (cell type enhanced, 176.1 nCPM)
- PADI3: (group enriched, 4.4 nCPM)
- TMEM41A: (cell type enhanced, 152.2 nCPM)
- ULBP1: (cell type enhanced, 2.9 nCPM)
- SUN2: (cell type enhanced, 182.7 nCPM)
- SMIM5: (group enriched, 1336.4 nCPM)
- KIF1C: (cell type enhanced, 327.5 nCPM)
- TREX2: (cell type enriched, 91.8 nCPM)
- RAB24: (cell type enhanced, 29.7 nCPM)
- ICMT: (cell type enhanced, 99.6 nCPM)
- TOB1: (cell type enhanced, 517.2 nCPM)
- PSMD7: (cell type enhanced, 481.9 nCPM)
- SNX8 (sorting nexin 8): (cell type enhanced, 130.5 nCPM)
- CYB561: (cell type enhanced, 175.7 nCPM)
- RBCK1: (cell type enhanced, 223.4 nCPM)
- MAPK13: (cell type enhanced, 474.9 nCPM)
- EMC4: (cell type enhanced, 543.6 nCPM)
- RELA: (cell type enhanced, 155.6 nCPM)
- LAMTOR3: (cell type enhanced, 320.5 nCPM)
- NFKBIA (NFKB inhibitor alpha): (cell type enhanced, 2243.2 nCPM)
- ARFIP2: (cell type enhanced, 114.1 nCPM)
- TMEM222: (cell type enhanced, 102.0 nCPM)
- DOK4: (cell type enhanced, 97.3 nCPM)
- ATG5: (cell type enhanced, 655.3 nCPM)
- PSMD8: (cell type enhanced, 644.1 nCPM)
- SDHC: (cell type enhanced, 406.5 nCPM)
- CYP2J2: (cell type enhanced, 161.4 nCPM)
- KCNK6: (cell type enhanced, 339.2 nCPM)
- PFKFB2: (cell type enhanced, 169.2 nCPM)
- ARLN: (cell type enriched, 17730.7 nCPM)
- UBA52: (cell type enhanced, 5661.2 nCPM)
- GOLGA2: (cell type enhanced, 299.7 nCPM)
- NLRX1: (cell type enhanced, 207.9 nCPM)
- TRAF3IP2: (cell type enhanced, 123.2 nCPM)
- RNF135: (cell type enhanced, 68.5 nCPM)
- MED6: (cell type enhanced, 122.1 nCPM)
- STMP1: (cell type enhanced, 2119.3 nCPM)
- PANX2: (cell type enhanced, 23.6 nCPM)
- CDKN1A: (cell type enhanced, 585.4 nCPM)
- SRC: (cell type enhanced, 82.5 nCPM)
- CBLC (Cbl proto-oncogene C): (cell type enhanced, 157.6 nCPM)
- ZNF519: (cell type enhanced, 63.3 nCPM)
- PLP2: (cell type enhanced, 1071.2 nCPM)
- HOXB2: (cell type enhanced, 81.9 nCPM)
- OAS2: (cell type enhanced, 31.8 nCPM)
- KCNK1: (cell type enhanced, 277.2 nCPM)
- PAX9: (cell type enriched, 1282.1 nCPM)
- ZYG11A (zyg-11 family member A, cell cycle regulator): (cell type enhanced, 30.6 nCPM)
- SEMA4D (semaphorin 4D): (cell type enhanced, 269.9 nCPM)
- PLCB3: (cell type enhanced, 67.5 nCPM)
- SASH1: (cell type enhanced, 1790.7 nCPM)
- MPI: (cell type enhanced, 70.4 nCPM)
- CAPN2: (cell type enhanced, 740.8 nCPM)
- LDAF1: (cell type enhanced, 52.4 nCPM)
- SLC61A1 (solute carrier family 61 member 1): (cell type enhanced, 221.0 nCPM)
- KLK10: (cell type enriched, 2128.8 nCPM)
- POP7: (cell type enhanced, 150.4 nCPM)
- AHDC1: (cell type enhanced, 162.4 nCPM)
- PARD3: (cell type enhanced, 2031.3 nCPM)
- PPL (periplakin): (cell type enriched, 5894.4 nCPM)
- CDH26: (cell type enhanced, 59.0 nCPM)
- ZNF770: (cell type enhanced, 292.9 nCPM)
- SPINK7: (cell type enriched, 24074.9 nCPM)
- RRAGD: (cell type enhanced, 208.6 nCPM)
- SBDS: (cell type enhanced, 765.9 nCPM)
- ZNF430: (cell type enhanced, 130.2 nCPM)
- CSTA: (group enriched, 161499.9 nCPM)
- WSB2: (cell type enhanced, 142.0 nCPM)
- RIT1: (cell type enhanced, 417.4 nCPM)
- KRT17: (cell type enhanced, 2167.8 nCPM)
- HPSE: (cell type enhanced, 314.7 nCPM)
- TMEM184A: (cell type enhanced, 413.0 nCPM)
- SYTL5: (cell type enhanced, 38.9 nCPM)
- GOLT1B: (cell type enhanced, 133.1 nCPM)
- INCENP: (cell type enhanced, 40.8 nCPM)
- CKAP4: (cell type enhanced, 319.2 nCPM)
- ANXA8: (cell type enhanced, 28.4 nCPM)
- TMEM86A: (cell type enhanced, 24.7 nCPM)
- NDFIP2: (cell type enhanced, 719.9 nCPM)
- RPL8: (cell type enhanced, 8675.6 nCPM)
- LANCL3: (cell type enhanced, 29.6 nCPM)
- GBA1: (cell type enhanced, 18.0 nCPM)
- TMEM37: (cell type enhanced, 121.4 nCPM)
- MINK1: (cell type enhanced, 233.9 nCPM)
- MAPK3: (cell type enhanced, 543.4 nCPM)
- TUT7: (cell type enhanced, 473.3 nCPM)
- DCAF12: (cell type enhanced, 267.3 nCPM)
- NUP50: (cell type enhanced, 165.4 nCPM)
- RPS5: (cell type enhanced, 6054.7 nCPM)
- PLD2: (cell type enhanced, 149.7 nCPM)
- RXRA: (cell type enhanced, 162.8 nCPM)
- GPX3: (cell type enhanced, 1926.7 nCPM)
- WNK4: (cell type enhanced, 32.3 nCPM)
- FETUB: (group enriched, 70.4 nCPM)
- TSTD1: (cell type enhanced, 428.8 nCPM)
- HES2: (cell type enhanced, 48.8 nCPM)
- CDKN2AIP: (cell type enhanced, 166.8 nCPM)
- DNAJA2: (cell type enhanced, 312.2 nCPM)
- SLC10A5: (cell type enhanced, 6.9 nCPM)
- MPZL3 (myelin protein zero like 3): (cell type enhanced, 693.9 nCPM)
- RPL13A: (cell type enhanced, 11776.0 nCPM)
- ENSG00000267881: (group enriched, 59.7 nCPM)
- KCTD5: (cell type enhanced, 174.7 nCPM)
- EIF3H: (cell type enhanced, 1458.8 nCPM)
- PPP4R1: (cell type enhanced, 724.6 nCPM)
- CDC42EP1: (cell type enhanced, 379.4 nCPM)
- TIMCC: (cell type enhanced, 199.3 nCPM)
- SPINK5: (cell type enriched, 47706.3 nCPM)
- ARHGAP5: (cell type enhanced, 716.7 nCPM)
- SORT1: (cell type enhanced, 446.5 nCPM)
- MPST: (cell type enhanced, 675.2 nCPM)
- LCE5A: (cell type enhanced, 4.0 nCPM)
- ELOVL4: (cell type enhanced, 188.4 nCPM)
- EIF4G2: (cell type enhanced, 1473.0 nCPM)
- DUSP7: (cell type enhanced, 48.0 nCPM)
- ZBTB7B: (cell type enhanced, 152.4 nCPM)
- RASSF10: (cell type enhanced, 22.0 nCPM)
- SNX12: (cell type enhanced, 69.0 nCPM)
- BLOC1S2: (cell type enhanced, 215.9 nCPM)
- PNP (purine nucleoside phosphorylase): (cell type enhanced, 204.4 nCPM)
- H2BC8: (cell type enhanced, 53.4 nCPM)
- UQCRQ: (cell type enhanced, 1841.0 nCPM)
- GNAI3: (cell type enhanced, 759.6 nCPM)
- TEAD3: (cell type enhanced, 131.6 nCPM)
- UBA1: (cell type enhanced, 225.2 nCPM)
- DNAJC5: (cell type enhanced, 320.5 nCPM)
- UPK1A: (cell type enhanced, 248.2 nCPM)
- COX7B: (cell type enhanced, 2135.9 nCPM)
- MUL1: (cell type enhanced, 63.5 nCPM)
- AIF1L: (cell type enriched, 2987.9 nCPM)
- PRKCH: (cell type enhanced, 396.1 nCPM)
- R3HDM4: (cell type enhanced, 182.2 nCPM)
- PLCXD1 (phosphatidylinositol specific phospholipase C X domain containing 1): (cell type enhanced, 178.8 nCPM)
- SDR9C7 (short chain dehydrogenase/reductase family 9C member 7): (cell type enhanced, 74.8 nCPM)
- TRIB3: (cell type enhanced, 58.1 nCPM)
- LAMP1: (cell type enhanced, 666.0 nCPM)
- CSTB: (cell type enriched, 413411.1 nCPM)
- BAIAP2L2: (cell type enhanced, 304.0 nCPM)
- GPR15LG: (cell type enhanced, 626.7 nCPM)
- KRT24: (group enriched, 940.3 nCPM)
- SPSB3: (cell type enhanced, 618.6 nCPM)
- UBE2V1: (cell type enhanced, 57.3 nCPM)
- SH2D4A: (cell type enhanced, 153.0 nCPM)
- ADAMTSL4: (cell type enhanced, 199.2 nCPM)
- LTA4H: (cell type enhanced, 312.7 nCPM)
- RMND5A: (cell type enhanced, 488.0 nCPM)
- RRAD: (cell type enhanced, 351.9 nCPM)
- HSPB1: (cell type enhanced, 36565.4 nCPM)
- ISG15: (cell type enhanced, 207.4 nCPM)
- AQP3: (cell type enhanced, 4827.1 nCPM)
- RNF183: (cell type enhanced, 22.9 nCPM)
- TEC: (cell type enhanced, 172.5 nCPM)
- ACTR3: (cell type enhanced, 1047.8 nCPM)
- CALR: (cell type enhanced, 1119.4 nCPM)
- CHMP4B: (cell type enhanced, 776.2 nCPM)
- SIPA1: (cell type enhanced, 94.4 nCPM)
- PPP1R2: (cell type enhanced, 505.1 nCPM)
- RASAL1: (cell type enhanced, 206.8 nCPM)
- MIEN1: (cell type enhanced, 443.5 nCPM)
- GPSM2: (cell type enhanced, 233.7 nCPM)
- LCE3E: (cell type enriched, 267.9 nCPM)
- DYNLT3: (cell type enhanced, 999.5 nCPM)
- HS3ST3A1: (cell type enhanced, 58.8 nCPM)
- IL36G: (group enriched, 370.7 nCPM)
- GMDS: (cell type enhanced, 1582.6 nCPM)
- BCO2: (cell type enhanced, 106.6 nCPM)
- YIPF3: (cell type enhanced, 342.2 nCPM)
- DRC10: (cell type enhanced, 88.5 nCPM)
- CXCL17: (cell type enhanced, 2922.2 nCPM)
- PLA2G4D: (cell type enhanced, 11.0 nCPM)
- RASSF5: (cell type enhanced, 200.4 nCPM)
- KDF1: (cell type enhanced, 69.4 nCPM)
- PI4K2A: (cell type enhanced, 101.6 nCPM)
- PSMB6: (cell type enhanced, 728.5 nCPM)
- LRRFIP2: (cell type enhanced, 1232.3 nCPM)
- NT5C2: (cell type enhanced, 875.3 nCPM)
- TMBIM1: (cell type enhanced, 1555.8 nCPM)
- ELOC: (cell type enhanced, 992.3 nCPM)
- ENSA: (cell type enhanced, 1268.4 nCPM)
- SRSF5: (cell type enhanced, 3025.3 nCPM)
- ICOSLG: (cell type enhanced, 2.5 nCPM)
- ANKRD22: (cell type enhanced, 296.6 nCPM)
- CALML5: (cell type enhanced, 921.1 nCPM)
- A2ML1: (group enriched, 4253.0 nCPM)
- IL20RB: (cell type enhanced, 547.3 nCPM)
- UNC93A: (group enriched, 38.3 nCPM)
- CD46: (cell type enhanced, 974.8 nCPM)
- UBC: (cell type enhanced, 12836.8 nCPM)
- SIRT7: (cell type enhanced, 497.3 nCPM)
- EHD4: (cell type enhanced, 305.4 nCPM)
- KREMEN1: (cell type enhanced, 207.4 nCPM)
- WDR13: (cell type enhanced, 174.5 nCPM)
- FMO2 (flavin containing dimethylaniline monoxygenase 2): (cell type enriched, 1175.5 nCPM)
- PLA2G3 (phospholipase A2 group III): (cell type enhanced, 17.3 nCPM)
- STRN: (cell type enhanced, 434.7 nCPM)
- AGFG2: (cell type enhanced, 195.8 nCPM)
- SH3GLB2: (cell type enhanced, 239.5 nCPM)
- SREK1IP1: (cell type enhanced, 966.4 nCPM)
- ZMAT5: (cell type enhanced, 168.6 nCPM)
- CCDC9B: (cell type enhanced, 52.0 nCPM)
- DHCR7: (cell type enhanced, 71.6 nCPM)
- TECR: (cell type enhanced, 1246.2 nCPM)
- DUOX1: (cell type enhanced, 454.2 nCPM)
- MAX: (cell type enhanced, 764.2 nCPM)
- NOTCH3: (cell type enhanced, 126.7 nCPM)
- PRKAB1: (cell type enhanced, 85.0 nCPM)
- CRISP3: (cell type enhanced, 4516.2 nCPM)
- KRT78: (cell type enriched, 7863.2 nCPM)
- FAM3D: (cell type enriched, 4926.0 nCPM)
- RHBDF1: (cell type enhanced, 49.4 nCPM)
- UGCG: (cell type enhanced, 1018.5 nCPM)
- TSLIG3C: (cell type enhanced, 62.8 nCPM)
- MYO5B: (cell type enhanced, 446.2 nCPM)
- AHNAK2: (cell type enhanced, 425.7 nCPM)
- TRPT1: (cell type enhanced, 127.8 nCPM)
- CLDN7 (claudin 7): (cell type enhanced, 61.9 nCPM)
- ADM5: (cell type enhanced, 16.5 nCPM)
- FAM135A (family with sequence similarity 135 member A): (cell type enhanced, 770.5 nCPM)
- TACSTD2: (cell type enhanced, 17505.8 nCPM)
- H2BC9 (H2B clustered histone 9): (cell type enhanced, 18.3 nCPM)
- ACTG1: (cell type enhanced, 15148.8 nCPM)
- SPRR3: (cell type enriched, 490164.6 nCPM)
- MINDY1: (cell type enhanced, 150.4 nCPM)
- TGM7 (transglutaminase 7): (cell type enhanced, 42.9 nCPM)
- SEPTIN10: (cell type enhanced, 479.9 nCPM)
- ATP10B: (cell type enhanced, 276.0 nCPM)
- LCMT2: (cell type enhanced, 14.5 nCPM)
- HOPX: (cell type enriched, 29333.9 nCPM)
- CDK7: (cell type enhanced, 142.4 nCPM)
- ANXA11: (cell type enhanced, 2349.5 nCPM)
- RFFL: (cell type enhanced, 85.4 nCPM)
- FXYD5: (cell type enhanced, 1086.9 nCPM)
- SEC14L2: (cell type enhanced, 53.3 nCPM)
- MUC21 (mucin 21, cell surface associated): (cell type enriched, 101.2 nCPM)
- HMGCL: (cell type enhanced, 125.0 nCPM)
- TBKBP1: (cell type enhanced, 19.3 nCPM)
- ITPKC: (cell type enhanced, 1076.2 nCPM)
- RPL27A: (cell type enhanced, 6999.6 nCPM)
- LIM2: (cell type enhanced, 1.4 nCPM)
- MYEOV (myeloma overexpressed): (cell type enriched, 291.1 nCPM)
- NHERF1: (cell type enhanced, 681.6 nCPM)
- ATG9B: (group enriched, 312.4 nCPM)
- NHP2: (cell type enhanced, 677.5 nCPM)
- EXOC7: (cell type enhanced, 180.1 nCPM)
- ATP6V1C2: (cell type enhanced, 158.2 nCPM)
- PPP2R2C (protein phosphatase 2 regulatory subunit Bgamma): (cell type enhanced, 337.9 nCPM)
- SOX21 (SRY-box transcription factor 21): (cell type enhanced, 15.6 nCPM)
- DGAT2: (cell type enhanced, 187.1 nCPM)
- AP2S1: (cell type enhanced, 1223.8 nCPM)
- SNX31: (cell type enhanced, 120.7 nCPM)
- VAPA: (cell type enhanced, 1109.7 nCPM)
- TPI1: (cell type enhanced, 5404.6 nCPM)
- RHOD (ras homolog family member D): (cell type enriched, 2152.5 nCPM)
- ZNF655: (cell type enhanced, 7.2 nCPM)
- SPRR2A: (cell type enriched, 42736.4 nCPM)
- ATP5PD: (cell type enhanced, 936.0 nCPM)
- COMMD5: (cell type enhanced, 144.4 nCPM)
- ZNF185: (cell type enhanced, 1653.1 nCPM)
- GPR78 (G protein-coupled receptor 78): (group enriched, 186.5 nCPM)
- RPLP0: (cell type enhanced, 5803.6 nCPM)
- KIFC3: (cell type enhanced, 605.2 nCPM)
- SPRR1B: (cell type enriched, 37246.9 nCPM)
- SH3GLB1: (cell type enhanced, 1111.7 nCPM)
- ARK2N: (cell type enhanced, 777.4 nCPM)
- SLC28A3: (cell type enhanced, 61.0 nCPM)
- DSTN: (cell type enhanced, 3180.9 nCPM)
- GBP4: (cell type enhanced, 41.5 nCPM)
- NIPAL2: (cell type enhanced, 221.0 nCPM)
- TSPAN6: (group enriched, 1280.5 nCPM)
- TNFSF10 (TNF superfamily member 10): (cell type enhanced, 805.4 nCPM)
- POF1B: (cell type enhanced, 373.5 nCPM)
- GALK1: (cell type enhanced, 108.6 nCPM)
- HADHB: (cell type enhanced, 515.4 nCPM)
- ERBB3: (cell type enhanced, 275.6 nCPM)
- LAMTOR5: (cell type enhanced, 666.3 nCPM)
- PSCA: (group enriched, 9592.0 nCPM)
- MKRN2OS: (cell type enhanced, 61.1 nCPM)
- HCAR3: (cell type enhanced, 174.2 nCPM)
- SAP30BP: (cell type enhanced, 243.5 nCPM)
- MLX: (cell type enhanced, 161.0 nCPM)
- MTIF3 (mitochondrial translational initiation factor 3): (cell type enhanced, 381.5 nCPM)
- IL1RN: (cell type enriched, 19453.8 nCPM)
- NDUFB3 (NADH:ubiquinone oxidoreductase subunit B3): (cell type enhanced, 767.7 nCPM)
- NR2F6: (cell type enhanced, 146.8 nCPM)
- RAP2B: (cell type enhanced, 381.5 nCPM)
- S100A7: (group enriched, 11223.9 nCPM)
- MCTS1: (cell type enhanced, 232.5 nCPM)
- NAPRT: (cell type enhanced, 900.8 nCPM)
- CCDC90B: (cell type enhanced, 266.2 nCPM)
- SMIM14: (cell type enhanced, 532.0 nCPM)
- DPY30: (cell type enhanced, 465.2 nCPM)
- TBX6: (cell type enhanced, 29.4 nCPM)
- AP5B1: (cell type enhanced, 57.7 nCPM)
- KRT80: (cell type enhanced, 341.8 nCPM)
- EFCAB14: (cell type enhanced, 501.3 nCPM)
- SERTAD2: (cell type enhanced, 288.7 nCPM)
- SLPI: (cell type enhanced, 20421.8 nCPM)
- MACROH2A1: (cell type enhanced, 1167.7 nCPM)
- NDUFB11 (NADH:ubiquinone oxidoreductase subunit B11): (cell type enhanced, 1352.4 nCPM)
- PTPN3: (cell type enhanced, 236.9 nCPM)
- CAPN1: (cell type enhanced, 893.0 nCPM)
- FAM43A (family with sequence similarity 43 member A): (cell type enhanced, 97.5 nCPM)
- ATP6V1F: (cell type enhanced, 1063.2 nCPM)
- PMVK: (cell type enhanced, 415.9 nCPM)
- CYTH2: (cell type enhanced, 324.1 nCPM)
- CPA4: (group enriched, 295.1 nCPM)
- SLC44A3: (cell type enhanced, 257.5 nCPM)
- PAIP2B: (cell type enhanced, 117.7 nCPM)
- ZNRF1: (cell type enhanced, 484.8 nCPM)
- FAM3A: (cell type enhanced, 131.5 nCPM)
- MAP2K3: (cell type enhanced, 331.6 nCPM)
- EPHA1 (EPH receptor A1): (cell type enhanced, 2.5 nCPM)
- PNPLA4 (patatin like domain 4, phospholipase and triacylglycerol lipase): (cell type enhanced, 86.2 nCPM)
- DBNL: (cell type enhanced, 950.6 nCPM)
- ARL8B: (cell type enhanced, 607.1 nCPM)
- CKMT1B: (cell type enhanced, 56.4 nCPM)
- GLTP (glycolipid transfer protein): (cell type enhanced, 3041.5 nCPM)
- NAGK: (cell type enhanced, 458.9 nCPM)
- MIMS1: (cell type enhanced, 171.4 nCPM)
- ST6GALNAC1 (ST6 N-acetylgalactosaminide alpha-2,6-sialyltransferase 1): (cell type enhanced, 309.6 nCPM)
- GABRP: (cell type enhanced, 399.0 nCPM)
- DIO2: (group enriched, 2054.0 nCPM)
- C6orf132: (cell type enriched, 2336.8 nCPM)
- CLCA4 (chloride channel accessory 4): (cell type enriched, 5466.2 nCPM)
- ANAPC11: (cell type enhanced, 766.4 nCPM)
- DHX35: (cell type enhanced, 91.0 nCPM)
- ACTB: (cell type enhanced, 15922.3 nCPM)
- EIF2B4: (cell type enhanced, 110.9 nCPM)
- PHLDB3 (pleckstrin homology like domain family B member 3): (cell type enhanced, 596.2 nCPM)
- ZFP36: (cell type enhanced, 4461.4 nCPM)
- CCDC6: (cell type enhanced, 376.4 nCPM)
- KLK11: (cell type enhanced, 2907.0 nCPM)
- COX6B1: (cell type enhanced, 3024.0 nCPM)
- FUT6: (cell type enhanced, 517.5 nCPM)
- UBAP1: (cell type enhanced, 820.0 nCPM)
- TMEM60: (cell type enhanced, 100.3 nCPM)
- NKIRAS2: (cell type enhanced, 121.6 nCPM)
- MBLAC1: (cell type enhanced, 31.5 nCPM)
- ENSG00000286022: (cell type enhanced, 26.2 nCPM)
- CDCP1: (cell type enhanced, 310.2 nCPM)
- ZNF562: (cell type enhanced, 192.2 nCPM)
- SLURP2: (cell type enriched, 39.4 nCPM)
- TMEM9B: (cell type enhanced, 386.9 nCPM)
- FAM3B: (cell type enhanced, 809.1 nCPM)
- CDC50B: (cell type enhanced, 124.2 nCPM)
- HEPHL1: (cell type enhanced, 161.6 nCPM)
- STAP2: (cell type enhanced, 378.7 nCPM)
- SSU72: (cell type enhanced, 821.9 nCPM)
- MTA1 (metastasis associated 1): (cell type enhanced, 114.3 nCPM)
- ARPC5L (actin related protein 2/3 complex subunit 5 like): (cell type enhanced, 792.4 nCPM)
- SUCLG1: (cell type enhanced, 644.6 nCPM)
- PPP1R3D (protein phosphatase 1 regulatory subunit 3D): (cell type enhanced, 46.1 nCPM)
- PTRHD1: (cell type enhanced, 245.9 nCPM)
- RNF224: (cell type enriched, 23.2 nCPM)
- PRDX1: (cell type enhanced, 3623.3 nCPM)
- AGPAT2: (cell type enhanced, 1017.3 nCPM)
- GFOD2: (cell type enhanced, 429.7 nCPM)
- CXXC5: (cell type enhanced, 296.2 nCPM)
- CD82: (cell type enhanced, 253.9 nCPM)
- TALDO1: (cell type enhanced, 2295.8 nCPM)
- DCTN5: (cell type enhanced, 131.3 nCPM)
- ELMO2: (cell type enhanced, 99.8 nCPM)
- POLD4: (cell type enhanced, 93.3 nCPM)
- NIPAL1: (cell type enhanced, 263.9 nCPM)
- FAM89B: (cell type enhanced, 117.0 nCPM)
- CTNNAL1: (cell type enhanced, 405.9 nCPM)
- HS3ST1: (cell type enhanced, 507.6 nCPM)
- EIF4EBP2 (eukaryotic translation initiation factor 4E binding protein 2): (cell type enhanced, 422.3 nCPM)
- CORO1B (coronin 1B): (cell type enhanced, 395.2 nCPM)
- CDC50A: (cell type enhanced, 234.5 nCPM)
- AFDN: (cell type enhanced, 1778.4 nCPM)
- CCDC12: (cell type enhanced, 480.7 nCPM)
- ITPRIP: (cell type enhanced, 239.3 nCPM)
- SFT2D2: (cell type enhanced, 261.8 nCPM)
- DEF8: (cell type enhanced, 200.0 nCPM)
- TOM1L2 (target of myb1 like 2 membrane trafficking protein): (cell type enhanced, 549.5 nCPM)
- VPS4A: (cell type enhanced, 135.0 nCPM)
- CASP10: (cell type enhanced, 73.8 nCPM)
- UCHL3: (cell type enhanced, 160.9 nCPM)
- SLC10A3: (cell type enhanced, 77.6 nCPM)
- CNKSR1: (cell type enhanced, 106.2 nCPM)
- EFS: (cell type enhanced, 33.2 nCPM)
- SERPINB6: (cell type enhanced, 981.9 nCPM)
- CHMP3: (cell type enhanced, 443.5 nCPM)
- CLK3: (cell type enhanced, 171.6 nCPM)
- CNIH4: (cell type enhanced, 311.3 nCPM)
- HOMEZ (homeobox and leucine zipper encoding): (group enriched, 118.2 nCPM)
- TMPRSS11E: (group enriched, 676.3 nCPM)
- CCNI: (cell type enhanced, 2300.2 nCPM)
- LGI3: (cell type enhanced, 14.9 nCPM)
- PPP2R2A: (cell type enhanced, 888.6 nCPM)
- LSM1: (cell type enhanced, 201.7 nCPM)
- VAMP4 (vesicle associated membrane protein 4): (cell type enhanced, 91.9 nCPM)
- PLAT: (cell type enhanced, 177.9 nCPM)
- OR6C2 (olfactory receptor family 6 subfamily C member 2): (cell type enhanced, 1.5 nCPM)
- SAR1A: (cell type enhanced, 356.4 nCPM)
- VSIG2: (cell type enhanced, 398.5 nCPM)
- GCAT: (cell type enhanced, 151.3 nCPM)
- GGTA1: (cell type enhanced, 130.6 nCPM)
- SAP18: (cell type enhanced, 1096.6 nCPM)
- SPTBN2: (cell type enhanced, 110.5 nCPM)
- CRAT: (cell type enhanced, 123.9 nCPM)
- VSIG10: (cell type enhanced, 153.4 nCPM)
- KLK12: (cell type enriched, 5676.9 nCPM)
- UPRT: (cell type enhanced, 105.1 nCPM)
- PEA15: (cell type enhanced, 544.1 nCPM)
- BLVRB (biliverdin reductase B): (cell type enhanced, 3709.2 nCPM)
- SLC16A3: (cell type enhanced, 585.4 nCPM)
- AVPI1: (cell type enhanced, 230.4 nCPM)
- EIF2S2: (cell type enhanced, 682.7 nCPM)
- REXO2: (cell type enhanced, 1142.1 nCPM)
- TM4SF1: (cell type enhanced, 3676.8 nCPM)
- ARL2BP: (cell type enhanced, 216.1 nCPM)
- ATP13A4: (cell type enhanced, 355.2 nCPM)
- VPS29: (cell type enhanced, 630.5 nCPM)
- IRAK4: (cell type enhanced, 159.8 nCPM)
- ARSH: (cell type enhanced, 5.6 nCPM)
- SEMA3F: (cell type enhanced, 97.3 nCPM)
- NDUFB4 (NADH:ubiquinone oxidoreductase subunit B4): (cell type enhanced, 940.3 nCPM)
- CHMP5: (cell type enhanced, 1078.0 nCPM)
- CEACAM5 (CEA cell adhesion molecule 5): (group enriched, 143.5 nCPM)
- BUD31: (cell type enhanced, 511.8 nCPM)
- MGLL: (cell type enhanced, 1199.2 nCPM)
- KCTD10: (cell type enhanced, 88.3 nCPM)
- DCTN6: (cell type enhanced, 163.2 nCPM)
- TMC1: (cell type enhanced, 316.0 nCPM)
- ARHGEF18: (cell type enhanced, 269.8 nCPM)
- YWHAB: (cell type enhanced, 1215.3 nCPM)
- H2BC21: (cell type enhanced, 114.5 nCPM)
- OSTF1: (cell type enhanced, 1097.7 nCPM)
- PFKL: (cell type enhanced, 293.4 nCPM)
- CDC42SE1: (cell type enhanced, 585.5 nCPM)
- SCEL: (cell type enriched, 7219.7 nCPM)
- PANK2: (cell type enhanced, 428.5 nCPM)
- PTK6: (cell type enriched, 774.1 nCPM)
- EDF1: (cell type enhanced, 2970.1 nCPM)
- SERPINB4 (serpin family B member 4): (group enriched, 1423.9 nCPM)
- UQCRH: (cell type enhanced, 1943.8 nCPM)
- PIM3: (cell type enhanced, 317.7 nCPM)
- SRP9: (cell type enhanced, 682.9 nCPM)

Gene class: Elevated expression in Esophageal apical cells (cell type)
